Benign Neoplasm Of Sweat Gland
Homo sapiens, Harmonizome dataset DisGeNET Gene-Disease Associations

Link: https://www.disgenet.org/browser/0/1/0/C0684354
Set type: disease
Association: gene-disease associations curated from genetic association studies
Measurement: genetic association by data aggregation from genome-wide association and other genetic association studies

Genes (9):
- PAX8 (paired box 8)
- VIM (vimentin)
- EWSR1 (EWS RNA binding protein 1)
- CRTC3 (CREB regulated transcription coactivator 3)
- POU5F1 (POU class 5 homeobox 1)
- NAPSA (napsin A aspartic peptidase)
- CEACAM5 (CEA cell adhesion molecule 5)
- MME (membrane metalloendopeptidase)
- MAML2 (mastermind like transcriptional coactivator 2)
